Compound: Mycostatin
Species: Homo sapiens
Database: DSigDB
Evidence: PubChem bioassay activity

Targets (1):
- ABCB1 (ATP binding cassette subfamily B member 1)
